Organism: Homo sapiens
Source: Biocyc, Enrichment Map gene sets

Genes (1):
- SMS (spermine synthase)

Pathway: spermine biosynthesis
Identifier: ARGSPECAT-PWY
